Organism: Saccharomyces cerevisiae S288C
Source: Saccharomyces Genome Database phenotype annotations

Genes whose perturbation gives this phenotype (2):
- VBA3 (basic amino acid transporter): overexpression, classical genetics, sodium arsenate (1mM), increased intracellular arsenic levels in the overexpressor exposed to As(V) PMID:35765185
- PHO86 (Pho86p): overexpression, classical genetics, sodium arsenate (1mM), increased intracellular arsenic levels in the overexpressor exposed to As(V) PMID:35765185

Phenotype: chemical compound accumulation: increased (arsenic atom)
Parent terms: is a chemical compound accumulation: increased
